# Hypertrophy of kidney

Organism: Homo sapiens
Source: DisGeNET, all sources
Class: Disease or Syndrome

Score below 0.1, mostly text-mined (30):
- ALB (albumin)
- TGFB1 (transforming growth factor beta 1)
- KL (klotho)
- AGT (angiotensinogen)
- ACTN4 (actinin alpha 4)
- ALOX12 (arachidonate 12-lipoxygenase, 12S type)
- ANPEP (alanyl aminopeptidase, membrane)
- CAT (catalase)
- CDKN1A (cyclin dependent kinase inhibitor 1A)
- CNR1 (cannabinoid receptor 1)
- CCN2 (cellular communication network factor 2)
- CYBB (cytochrome b-245 beta chain)
- DCN (decorin)
- ACE (angiotensin I converting enzyme)
- MTOR (mechanistic target of rapamycin kinase)
- GCG (glucagon)
- HGF (hepatocyte growth factor)
- HP (haptoglobin)
- NPPB (natriuretic peptide B)
- PAEP (progestagen associated endometrial protein)
- PRKCA (protein kinase C alpha)
- REN (renin)
- RPS19 (ribosomal protein S19)
- SOD2 (superoxide dismutase 2)
- DIANPH
- SIRT6 (sirtuin 6)
- SLC12A9 (solute carrier family 12 member 9)
- OR10A4 (olfactory receptor family 10 subfamily A member 4)
- MIR29A (microRNA 29a)
- MIR146B (microRNA 146b)

UMLS: C0156259
